S 14506
Homo sapiens, Probes & Drugs

Targets (10):
- ALDH1A1 (aldehyde dehydrogenase 1 family member A1): biochemical pActivity 4.55
- HTR1A (5-hydroxytryptamine receptor 1A): agonist; biochemical pActivity 9.65
- CYP3A4 (cytochrome P450 family 3 subfamily A member 4): biochemical pActivity 5.1
- HPGD (15-hydroxyprostaglandin dehydrogenase): biochemical pActivity 4.45
- KDM4E (lysine demethylase 4E): biochemical pActivity 4.45
- MAPK1 (mitogen-activated protein kinase 1): biochemical pActivity 4.4
- CYP1A2 (cytochrome P450 family 1 subfamily A member 2): biochemical pActivity 4.6
- HSD17B10 (hydroxysteroid 17-beta dehydrogenase 10): biochemical pActivity 4.5
- MAPT (microtubule associated protein tau): biochemical pActivity 4.9
- LEF: biochemical pActivity 4.9
